Organism: Homo sapiens
Source: DisGeNET, all sources
Class: Congenital Abnormality

Score 0.1 to 0.3 (11):
CDC6, CHUK, FANCB, HOXA2, ORC1, ORC4, CDC45, ORC6, POLR1A, GMNN, CDT1

Disease: Congenital absence of external ear
UMLS: C0702139
